NK cells
Homo sapiens, PanglaoDB

Organ: Immune system
Germ layer: Mesoderm

Canonical markers (77):
ADAMTS14, AHR, CCL3, CCL4, CCL5, CD2, CD244, CD247, CD27, CD33, CD3G, CD69, CD7, CD8A, CHSY1, CLEC2D, CMA1, CSF2, CST7, CTSW, CXCR4, DOCK2, DOK2, DPP4, DUSP2,
FCGR3A, FGFBP2, FHL2, GNLY, GZMA, GZMB, GZMH, GZMK, GZMM, HMBOX1, HOPX, IFNG, IL18R1, IL2RB, IL2RG, ITGA2, ITGAM, ITGAX, KIR2DL1, KIR3DL1, KIT, KLRB1, KLRC1, KLRC2, KLRD1,
KLRF1, KLRG1, KLRK1, LAIR2, LAT, LILRB1, NCR1, NCR3, NKG7, PCDH15, PRF1, S100A4, SAMD3, SEMA6D, SERPINB9, SH2D2A, SIGLEC7, SLAMF6, SLAMF7, SPON2, STYK1, TBX21, TGFB1, TXK, XCL1,
XCL2, ZBTB16

Other markers (3):
IL32, HSD11B1, TRDC
